Organism: Rattus norvegicus
Source: miEAA, GO Annotations indirect mature

microRNAs (8):
rno-miR-1-3p, rno-miR-146a-5p, rno-miR-206-3p, rno-miR-24-3p, rno-miR-350, rno-miR-433-3p, rno-miR-434-3p, rno-miR-9a-5p

microRNA set: cellular response to virus (GO:0098586)
